autosomal recessive intellectual developmental disorder 38
Homo sapiens, Alliance of Genome Resources disease annotations

An autosomal recessive intellectual developmental disorder that has material basis in homozygous mutation in the HERC2 gene on chromosome 15q13.

Identifier: DOID:0081203
Synonyms: developmental delay with autism spectrum disorder and gait instability; mental retardation, autosomal recessive 38; MRT38
Parent terms: is a autosomal recessive intellectual developmental disorder
Evidence codes: IAGP association of genotype and phenotype

Associated genes (1):
- HERC2 (HECT and RLD domain containing E3 ubiquitin protein ligase 2): implicated, IAGP
